Gene list: t68-liver_female_1w
Species: Rattus norvegicus (genes given as human orthologs)
Database: Harmonizome dataset MoTrPAC Rat Endurance Exercise Training
Description: rat tissue sample identified by [tissue]_[sex]_[age in weeks] (Molecular Transducers of Physical Activity Consortium)
Set type: tissue sample
Association: gene-tissue sample association by differential expression of gene across tissue samples
Measurement: gene expression by RNA-seq

High expression (232):
COL5A3, EFCAB6, BDKRB2, CACNA1C, TRPM3, EGFLAM, SYNRG, DZIP1L, GPR162, FOXJ1, GPC1, KCNAB1, FER1L5, NLGN3, PLAGL1, ROR2, PRKAB1, TNNI3, A2M, EFR3B, SLC4A8, CTNND2, CCDC126, DGKH, TMEM201,
SOBP, NOS2, FUT1, HIVEP1, CRCP, NUDT11, INO80, CHD7, SART3, PRRX1, SCAF8, SPRING1, TTC27, WDR13, PLXNA4, AHCTF1, DCBLD2, RFLNB, MROH7, FAAP100, HACL1, NHSL2, KCNT2, PACC1, ARMC1,
ANKS3, POU6F1, SETDB1, TBCB, LRRC4B, POLR1G, MIDEAS, MYRIP, CYP46A1, RRP1B, POMT2, POC5, GOLT1B, EDNRA, ADGRG3, KAZN, MAP3K12, NR2F1, UBAP2L, MED27, ASXL2, LPIN1, FAM53A, ANKRD17, GRIN3B,
CEP78, ADAMTS5, EPS15L1, EXOSC8, UBIAD1, CHST11, SLC1A4, STK39, IGFLR1, CENPO, RTN4IP1, NVL, CXXC1, PXMP4, SLC10A6, MTREX, LGI4, CFAP100, GPR161, CBFA2T2, ABHD2, CCDC86, GNL2, BROX, MCM9,
FOXRED1, ADAM22, SLC35E4, UXT, ZSWIM8, SUGP2, TNK2, SLC26A2, AP3M1, APBB3, MLST8, SNAPC3, ZFP14, ZHX3, FICD, EIF1AX, GCN1, TRIM24, CASS4, PPTC7, LMNB2, MVB12B, SRSF7, GALNT2, COA7,
USH2A, PSME3IP1, ZMIZ1, HSPA12B, ORC3, LRRIQ3, PCNX3, SNAPC4, DDX49, ZFR2, DIP2B, HSD17B1, POLA1, UBTD1, RNF145, RTN1, GRAMD1B, TMEM181, PINX1, TUBGCP5, GATAD2A, ZXDC, ASNS, MEGF11, CPT1A,
NSUN4, TXNDC11, WDR41, FASLG, ADAM12, PDP2, KCNT1, PCGF1, PRDM2, SCUBE1, PWP2, SRSF4, XPO5, CACNA1H, DNAL1, P2RY12, DCTN6, ESYT2, SEC23IP, GOT1, NOB1, POLDIP3, ITPRIP, NPC1, SRP68,
MMAB, ATXN1L, SRCAP, DDX20, MED30, EML4, SSC4D, ANKRD52, NOX4, THBS3, RAPGEF4, NUP98, TRMT61A, UBN1, TYMP, RBBP6, SLC25A32, SLC7A7, CTDP1, STAT2, AMHR2, SOX9, GNE, ASCL1, SLC39A7,
ABT1, NUP42, GPR146, NUP188, HCFC1, REXO1, WDR20, DRC2, NFIX, ACRBP, DGKG, EIF6, SLC2A12, PHKG1, TDG, TLE3, UTP6, TMEFF2, NR2C1, RHEBL1, SYT15, TEAD1, SRRM2, PUSL1, OTUD3,
KCTD3, HERPUD1, OGFOD1, DHX57, GIGYF1, USP19, NDOR1

Low expression (267):
FOXP2, BTC, PF4, CCDC30, VWA5B2, RTN4, SLC26A3, EDA2R, PI16, SLC2A10, ARHGAP44, CD200, DSEL, IL17RD, SNCAIP, INKA2, CSRNP3, MCEMP1, BOK, PTPRT, NDRG3, ARMCX1, VLDLR, EFHC1, WT1,
SPHK2, GRIK4, LIMCH1, SEMA3E, CLDN23, BANP, FGF12, SEMA4F, RIMKLA, NIM1K, EDN1, THY1, GPX2, CSMD1, SLC36A2, HCN2, WDR76, ARL4D, REXO5, CDC23, NDNF, RPRM, SPTAN1, EBF1, SPTBN4,
TMEM200A, EPHB3, MSI2, CCDC3, CCDC68, RBFOX2, CR1L, PALM, TMEM252, EPHA7, GLI2, UNC13B, KIF5C, PCDH20, CYTL1, NFE2L2, CX3CR1, USP29, FLOT2, ABCC3, AMH, ETS2, GPRC5B, MFAP5, PNRC1,
EPB41L4A, GAS7, MASTL, HMGN3, ANKRA2, TIPRL, LPAR1, NEBL, MME, DOC2B, P3H4, MAP3K6, SPOCK2, MAD2L2, KCNH1, APEX1, DRC8, CDKN1A, SEMA3B, FNDC4, RHBDF2, SEMA3G, GSTM1, KLHL12, METRNL,
TCAF1, SYNE1, CYP1B1, TPD52L1, HACD4, PLEKHA7, CACNB4, ALS2CL, PODXL2, KIF3A, RPA1, ATAD5, B3GNT2, ZSWIM9, ANK2, MAPK15, HIPK4, DNAJC9, MYBL1, SNRPN, TMEM65, ASTE1, STX2, ADORA1, CD9,
LASP1, TTLL10, THSD1, BCAT2, F13A1, CELSR2, LONRF3, TBC1D8, FILIP1, NMT2, PCNX4, ACTR6, LPCAT1, SCHIP1, FGF1, PNKD, RYR2, CROT, MEAF6, CRYL1, RAD18, ATP6V0E2, BOC, SVIL, HAX1,
TUBB2A, ARHGAP19, SLC35E3, COMTD1, KBTBD2, SNRNP35, OLA1, MAP2K6, CCDC141, SLC2A3, NUP205, BMAL1, PKNOX2, HIRIP3, JPH2, DIAPH1, TRIM59, GNAS, ANKRD6, KREMEN1, MCM6, TP73, SLC9A6, CCDC122, SH3BP4,
MATN2, ACTR5, POLR3K, CEP20, TRPV4, IZUMO4, EFS, TLNRD1, ADD1, ELFN1, GLOD5, CCT6B, LETM2, LIN37, ERICH5, SLC2A4, ARMCX2, PARP6, SKA3, KITLG, P2RX1, EGR3, ARL6IP5, CTNNBL1, TSEN15,
NEDD1, ANXA4, ZFYVE9, CABP4, PPP1R9A, ESPL1, DLGAP1, CENPE, LIN52, MTMR4, SEM1, PDZRN3, PTGER2, CRACDL, TRIM45, HYDIN, ZFYVE21, GSTM4, METTL14, RCOR3, ASB1, ANKRD13D, GPI, GCLC, FANCI,
VOPP1, WFIKKN2, SPRYD3, ISYNA1, CCL27, RPS6KA2, RFX2, FBLN5, SLC15A2, RPS25, NALF2, RIC3, NEURL1B, PPP1R21, MAPK11, PTGER4, BCCIP, EHBP1L1, ARHGAP21, CD63, ZBTB8B, CPLANE1, TPGS2, PARM1, SPATA1,
DDR2, SNRPG, LARP7, KCTD7, TSPO, SPATS2, WDR47, ACOT9, OSBPL3, CFAP69, CYB5R2, CATSPER2, PMAIP1, TFPT, VGLL3, FASTKD2, STRN
